RT4
Homo sapiens, Harmonizome dataset Sanger Dependency Map Cancer Cell Line Proteomics

cell line derived from Bladder Carcinoma Tumour (Cell Model Passports, SIDM01085)

Link: https://cellmodelpassports.sanger.ac.uk/passports/SIDM01085
Set type: cell line
Association: gene-cell line associations by differential expression of genes across cell lines
Measurement: protein expression by mass spectrometry

Higher abundance (99):
- ACAA1 (acetyl-CoA acyltransferase 1)
- ACOX1 (acyl-CoA oxidase 1)
- ACSF2 (acyl-CoA synthetase family member 2)
- ALDH1L1 (aldehyde dehydrogenase 1 family member L1)
- ALDH4A1 (aldehyde dehydrogenase 4 family member A1)
- ARIH1 (ariadne RBR E3 ubiquitin protein ligase 1)
- ARL15 (ARF like GTPase 15)
- ATP8B1 (ATPase phospholipid transporting 8B1)
- BCAS1 (brain enriched myelin associated protein 1)
- BCAT2 (branched chain amino acid transaminase 2)
- BPGM (bisphosphoglycerate mutase)
- C11orf68 (chromosome 11 open reading frame 68)
- CAT (catalase)
- CDC42BPA (CDC42 binding protein kinase alpha)
- CDC50B (cell division cycle 50 P4-ATPase accessory subunit B)
- CDK5RAP3 (CDK5 regulatory subunit associated protein 3)
- CHCHD1 (coiled-coil-helix-coiled-coil-helix domain containing 1)
- CHCHD2 (coiled-coil-helix-coiled-coil-helix domain containing 2)
- CHST9 (carbohydrate sulfotransferase 9)
- CIAO1 (cytosolic iron-sulfur assembly component 1)
- CISD2 (CDGSH iron sulfur domain 2)
- COX6B1 (cytochrome c oxidase subunit 6B1)
- CTSH (cathepsin H)
- CYB5A (cytochrome b5 type A)
- CYP51A1 (cytochrome P450 family 51 subfamily A member 1)
- DHRS2 (dehydrogenase/reductase 2)
- EI24 (EI24 autophagy associated transmembrane protein)
- ENPP4 (ectonucleotide pyrophosphatase/phosphodiesterase 4)
- ERMP1 (endoplasmic reticulum metallopeptidase 1)
- ERP29 (endoplasmic reticulum protein 29)
- ETV6 (ETS variant transcription factor 6)
- FAM162A (family with sequence similarity 162 member A)
- FAM193B (family with sequence similarity 193 member B)
- FAR1 (fatty acyl-CoA reductase 1)
- FDFT1 (farnesyl-diphosphate farnesyltransferase 1)
- GNL2 (G protein nucleolar 2)
- HADH (hydroxyacyl-CoA dehydrogenase)
- HIBCH (3-hydroxyisobutyryl-CoA hydrolase)
- HNRNPA3 (heterogeneous nuclear ribonucleoprotein A3)
- HNRNPM (heterogeneous nuclear ribonucleoprotein M)
- HSD17B4 (hydroxysteroid 17-beta dehydrogenase 4)
- INTS9 (integrator complex subunit 9)
- KAT8 (lysine acetyltransferase 8)
- KATNA1 (katanin catalytic subunit A1)
- LACTB (lactamase beta)
- LANCL2 (LanC like glutathione S-transferase 2)
- LOC102724978
- LOC105374084
- LOC105377427
- LOC440792
- LPCAT1 (lysophosphatidylcholine acyltransferase 1)
- MANSC1 (MANSC domain containing 1)
- MCCC1 (methylcrotonyl-CoA carboxylase subunit 1)
- MRPL11 (mitochondrial ribosomal protein L11)
- MRPL54 (mitochondrial ribosomal protein L54)
- MRPS14 (mitochondrial ribosomal protein S14)
- MRPS33 (mitochondrial ribosomal protein S33)
- MRPS6 (mitochondrial ribosomal protein S6)
- MST1R (macrophage stimulating 1 receptor)
- MYO1D (myosin ID)
- NDUFA8 (NADH:ubiquinone oxidoreductase subunit A8)
- NDUFB6 (NADH:ubiquinone oxidoreductase subunit B6)
- NDUFS1 (NADH:ubiquinone oxidoreductase core subunit S1)
- NDUFS5 (NADH:ubiquinone oxidoreductase subunit S5)
- NDUFS7 (NADH:ubiquinone oxidoreductase core subunit S7)
- NDUFS8 (NADH:ubiquinone oxidoreductase core subunit S8)
- NPC2 (NPC intracellular cholesterol transporter 2)
- NT5DC1 (5'-nucleotidase domain containing 1)
- OR52N2 (olfactory receptor family 52 subfamily N member 2)
- ORC3 (origin recognition complex subunit 3)
- PAXBP1 (PAX3 and PAX7 binding protein 1)
- PCK2 (phosphoenolpyruvate carboxykinase 2, mitochondrial)
- PHF10 (PHD finger protein 10)
- PML (PML nuclear body scaffold)
- RCN1 (reticulocalbin 1)
- RDH13 (retinol dehydrogenase 13)
- RWDD1 (RWD domain containing 1)
- SARS2 (seryl-tRNA synthetase 2, mitochondrial)
- SASS6 (SAS-6 centriolar assembly protein)
- SCPEP1 (serine carboxypeptidase 1)
- SH2D3C (SH2 domain containing 3C)
- SNORA49 (small nucleolar RNA, H/ACA box 49)
- SORL1 (sortilin related receptor 1)
- SRP14 (signal recognition particle 14)
- SRP9 (signal recognition particle 9)
- TADA2B (transcriptional adaptor 2B)
- TGM3 (transglutaminase 3)
- THEM6 (thioesterase superfamily member 6)
- TIMM13 (translocase of inner mitochondrial membrane 13)
- TIMM8B (translocase of inner mitochondrial membrane 8 homolog B)
- TIPE3 (TNF alpha induced protein 8 like 3)
- TMED8 (transmembrane p24 trafficking protein family member 8)
- TMT1A (thiol methyltransferase 1A)
- TNFAIP2 (TNF alpha induced protein 2)
- TRIM44 (TRIM family member 44)
- TRIT1 (tRNA isopentenyltransferase 1)
- TRPM4 (transient receptor potential cation channel subfamily M member 4)
- TSR1 (TSR1 ribosome maturation factor)
- YME1L1 (YME1 like 1 ATPase)

Lower abundance (97):
ACOT7, AIRIM, ANKRD17, ANXA10, ARFGAP1, ARFIP2, ARHGEF7, ARMC1, ATG3, B3GAT3, BRCC3, CARHSP1, CBR4, CDCA8, CHD1L, CKAP2, CMBL, DAGLB, DLGAP5, DTX3L, EIF2B4, EIF3C, EIF4E2, EXOSC7, GALE,
GDI1, GNAI2, GNAI3, GNAQ, GNB2, GPATCH8, GSTP1, GTF2E1, HDDC2, HECTD1, HJURP, HYPK, IGF2BP2, ITGA7, KCTD1, KIF18B, KIF1C, KLF16, LAS1L, LDHAL6B, LTV1, LZTFL1, MAD2L1, MALSU1, MAP2K2,
MCM3AP, MLXIPL, MTCL1, MYO1E, NFYB, NHS, NLRX1, NME7, NSMCE4A, OGFR, OSBPL11, OXCT1, PHLDB2, PITHD1, POLB, POLE3, PPFIBP1, PPIP5K2, PPP2R5D, PRPS1, PTPRU, RNF114, RPGRIP1L, RRM1, SAAL1,
SEC13, SIRT5, SLC25A22, SLC7A2, STK3, TAF10, THUMPD1, TMBIM6, TPRKB, TRIAP1, TRIP13, TTC17, TUBAL3, TUBB2A, UBE2E1, UBXN6, UCK2, USP16, VIS1, VPS28, WDR12, XPNPEP1
